# mitochondrial complex III deficiency nuclear type 7

Organism: Mus musculus
Source: Alliance of Genome Resources disease annotations
Evidence codes: IEA electronic annotation

A mitochondrial complex III deficiency that has material basis in homozygous mutation in the UQCC2 gene on chromosome 6p21.

Associated genes (1):
- Uqcc2 (ubiquinol-cytochrome c reductase complex assembly factor 2): implicated via orthology, IEA based on UQCC2 (Hsa)

Identifier: DOID:0080116
Synonyms: MC3DN7
Parent terms: is a mitochondrial complex III deficiency
